# Cowpox virus CrmA or CPXV207 protein (gene: CrmA)

Organism: Homo sapiens
Source: Enrichr library Virus-Host PPI P-HIPSTer 2020
Set type: human proteins that interact, or are predicted to interact, with a virus or viral protein
Resource: http://phipster.org/

Genes (12):
APP, BAG3, BRCA1, COPB1, EP300, FN1, GRB2, HSPA4, NPM1, RAD23B, SERPINB12, STAT3
